Organism: Canis lupus familiaris
Source: Gene Ontology annotations
Aspect: biological process
Evidence codes: IEA electronic annotation

Genes annotated directly (1):
- NAGA (alpha-N-acetylgalactosaminidase): involved in, IEA

Further genes annotated to more specific terms (13):
- GALC (galactosylceramidase)
- GBA1 (glucosylceramidase beta 1)
- GBA2 (glucosylceramidase beta 2)
- GBA3 (glucosylceramidase beta 3)
- GLA (galactosidase alpha)
- GLB1 (galactosidase beta 1)
- GM2A (ganglioside GM2 activator)
- HEXA (hexosaminidase subunit alpha)
- HEXB (hexosaminidase subunit beta)
- NEU1 (neuraminidase 1)
- NEU2 (neuraminidase 2)
- NEU3 (neuraminidase 3)
- NEU4 (neuraminidase 4)

GO term: glycolipid catabolic process
The chemical reactions and pathways resulting in the breakdown of glycolipid, a class of 1,2-di-O-acylglycerols joined at oxygen 3 by a glycosidic linkage to a carbohydrate part (usually a mono-, di- or tri-saccharide).
Identifier: GO:0019377
Synonyms: glycolipid breakdown; glycolipid catabolism; glycolipid degradation
Parent terms: is a glycolipid metabolic process; is a lipid catabolic process; is a carbohydrate derivative catabolic process
Child terms with annotated genes: galactolipid catabolic process (1); glycosphingolipid catabolic process (13)
